# Seckel syndrome

Organism: Rattus norvegicus
Source: Rat Genome Database disease ontology annotations
Evidence codes: ISO sequence orthology; ISS sequence or structural similarity

A syndrome characterized by intrauterine growth retardation and postnatal dwarfism with microcephaly and intellectual disability.

Genes annotated directly (6):
- Atr (ATR checkpoint kinase): ISO from ClinVar PMID:25741868; ISS from MouseDO
- Cdk5rap2 (CDK5 regulatory subunit associated protein 2): ISO PMID:26436113
- Cep152 (centrosomal protein 152): ISO from ClinVar PMID:21131973
- Cpap (centrosome assembly and centriole elongation protein): ISS from MouseDO
- Nin (ninein): ISO from ClinVar PMID:28492532
- Cep63 (centrosomal protein 63): ISS from MouseDO

Further genes annotated to more specific terms (5):
Cep295, Nsmce2, Pcnt, Rbbp8, Traip

Identifier: DOID:0050569
Synonyms: bird-headed dwarfism; Harper's syndrome; microcephalic primordial dwarfism; SCKL; Virchow-Seckel dwarfism
Parent terms: is a autosomal recessive disease; is a syndrome; is a Multiple Abnormalities
Child terms with annotated genes: Seckel syndrome 9 (1); Seckel syndrome 6 (1); Seckel syndrome 1 (3); Seckel syndrome 10 (1); Seckel syndrome 4 (1); Seckel syndrome 7 (1); Seckel syndrome 5 (1); Seckel syndrome 2 (2); Seckel syndrome 11 (1)
